# determination of dorsal identity

Organism: Rattus norvegicus
Source: Gene Ontology annotations
Aspect: biological process
Evidence codes: IEA electronic annotation; ISO sequence orthology

Determination of the identity of part of an organism or organ where those parts are of the type that occur in the dorsal region. Identity is considered to be the aggregate of characteristics by which a structure is recognized.

Genes annotated directly (4):
- Nbl1 (NBL1, DAN family BMP antagonist): involved in, ISO
- Grem2 (gremlin 2, DAN family BMP antagonist): involved in, IEA; ISO
- Grem1 (gremlin 1, DAN family BMP antagonist): involved in, ISO
- Cer1 (cerberus 1, DAN family BMP antagonist): involved in, ISO

Identifier: GO:0048263
Parent terms: is a dorsal/ventral pattern formation; part of determination of dorsal/ventral asymmetry
